Relations of Homo sapiens SLC35B1 in MSigDB transcription factor motif sets, through Pathway Commons

SLC35B1 has its expression controlled by ESR1; JUN; LEF1; MAFG; NF1; NFE2L1; PAX4; SOX5.